# NADP+ binding

Organism: Canis lupus familiaris
Source: Gene Ontology annotations
Aspect: molecular function
Evidence codes: IEA electronic annotation

Binding to the oxidized form, NADP+, of nicotinamide-adenine dinucleotide phosphate, a coenzyme involved in many redox and biosynthetic reactions.

Genes annotated directly (2):
- HSD17B1 (hydroxysteroid 17-beta dehydrogenase 1): enables, IEA
- ME3 (malic enzyme 3): enables, IEA

Identifier: GO:0070401
Synonyms: NADP (oxidized) binding; oxidized NADP binding; oxidized nicotinamide adenine dinucleotide phosphate binding
Parent terms: is a anion binding; is a NADP binding
